Familial cavitary optic disc anomaly ORPHA:464760
Homo sapiens, Enrichr library Orphanet Augmented 2021

Set type: genes associated with a disease
Resource: http://www.orphadata.org/

Genes (101):
- THBS1 (thrombospondin 1)
- MEDAG (mesenteric estrogen dependent adipogenesis)
- HTRA3 (HtrA serine peptidase 3)
- ENG (endoglin)
- CSF1 (colony stimulating factor 1)
- RIN2 (Ras and Rab interactor 2)
- LGALS3 (galectin 3)
- MYL9 (myosin light chain 9)
- SDC2 (syndecan 2)
- TIMP1 (TIMP metallopeptidase inhibitor 1)
- CTSK (cathepsin K)
- EMP1 (epithelial membrane protein 1)
- RAB13 (RAB13, member RAS oncogene family)
- C1S (complement C1s)
- MMP2 (matrix metallopeptidase 2)
- LUM (lumican)
- CH25H (cholesterol 25-hydroxylase)
- FAP (fibroblast activation protein alpha)
- RAB7B (RAB7B, member RAS oncogene family)
- PLAUR (plasminogen activator, urokinase receptor)
- MMP14 (matrix metallopeptidase 14)
- SLAMF8 (SLAM family member 8)
- MMP19 (matrix metallopeptidase 19)
- SERPINE1 (serpin family E member 1)
- GSN (gelsolin)
- DAB2 (DAB adaptor protein 2)
- NRP1 (neuropilin 1)
- CD63 (CD63 molecule)
- ECM1 (extracellular matrix protein 1)
- PTX3 (pentraxin 3)
- DCSTAMP (dendrocyte expressed seven transmembrane protein)
- ADAMTS2 (ADAM metallopeptidase with thrombospondin type 1 motif 2)
- NNMT (nicotinamide N-methyltransferase)
- IGFBP7 (insulin like growth factor binding protein 7)
- MYOF (myoferlin)
- COL1A2 (collagen type I alpha 2 chain)
- FABP4 (fatty acid binding protein 4)
- CCL2 (C-C motif chemokine ligand 2)
- COL1A1 (collagen type I alpha 1 chain)
- TNFAIP6 (TNF alpha induced protein 6)
- LEPROT (leptin receptor overlapping transcript)
- CCL8 (C-C motif chemokine ligand 8)
- PDCD1LG2 (programmed cell death 1 ligand 2)
- THBD (thrombomodulin)
- HRH1 (histamine receptor H1)
- QSOX1 (quiescin sulfhydryl oxidase 1)
- MMP1 (matrix metallopeptidase 1)
- DSE (dermatan sulfate epimerase)
- ANXA2 (annexin A2)
- MRC1 (mannose receptor C-type 1)
- NPC2 (NPC intracellular cholesterol transporter 2)
- CXCL2 (C-X-C motif chemokine ligand 2)
- FNDC3B (fibronectin type III domain containing 3B)
- FAM20C (FAM20C golgi associated secretory pathway kinase)
- PMP22 (peripheral myelin protein 22)
- LGALS1 (galectin 1)
- HSD3B7 (hydroxy-delta-5-steroid dehydrogenase, 3 beta- and steroid delta-isomerase 7)
- LRRC15 (leucine rich repeat containing 15)
- CAVIN3 (caveolae associated protein 3)
- ANPEP (alanyl aminopeptidase, membrane)
- TNS1 (tensin 1)
- CCL13 (C-C motif chemokine ligand 13)
- MMP12 (matrix metallopeptidase 12)
- ADAMTSL4 (ADAMTS like 4)
- CD163L1 (CD163 molecule like 1)
- GPNMB (glycoprotein nmb)
- PAPSS2 (3'-phosphoadenosine 5'-phosphosulfate synthase 2)
- PXDC1 (PX domain containing 1)
- OLFML2B (olfactomedin like 2B)
- LTBP2 (latent transforming growth factor beta binding protein 2)
- ANXA5 (annexin A5)
- FPR3 (formyl peptide receptor 3)
- INHBA (inhibin subunit beta A)
- LHFPL2 (LHFPL tetraspan subfamily member 2)
- HNMT (histamine N-methyltransferase)
- OLFML3 (olfactomedin like 3)
- CTSB (cathepsin B)
- ADAMDEC1 (ADAM like decysin 1)
- IL1R1 (interleukin 1 receptor type 1)
- MRGPRF (MAS related GPR family member F)
- TREM2 (triggering receptor expressed on myeloid cells 2)
- SRPX2 (sushi repeat containing protein X-linked 2)
- TUBB6 (tubulin beta 6 class V)
- IL6 (interleukin 6)
- CCL7 (C-C motif chemokine ligand 7)
- PLAU (plasminogen activator, urokinase)
- TMEM119 (transmembrane protein 119)
- SERPING1 (serpin family G member 1)
- TGM2 (transglutaminase 2)
- CXCL3 (C-X-C motif chemokine ligand 3)
- ACVRL1 (activin A receptor like type 1)
- ITGA5 (integrin subunit alpha 5)
- CCL18 (C-C motif chemokine ligand 18)
- CD68 (CD68 molecule)
- DRAM1 (DNA damage regulated autophagy modulator 1)
- TGFBI (transforming growth factor beta induced)
- COL8A2 (collagen type VIII alpha 2 chain)
- COL6A3 (collagen type VI alpha 3 chain)
- HSD11B1 (hydroxysteroid 11-beta dehydrogenase 1)
- CTSL (cathepsin L)
- FN1 (fibronectin 1)
